Organism: Saccharomyces cerevisiae
Source: YeastEnrichr library GO Biological Process 2018
Set type: genes annotated to a Gene Ontology biological process

Genes (58):
ACC1, ASM4, BLM10, CMD1, CSE1, GPN2, GPN3, GSP1, GSP2, IWR1, KAP104, KAP114, KAP120, KAP122, KAP123, KAP95, MLP1, MOG1, MTR10, MTR2, NAP1, NIC96, NMD5, NPA3, NSP1,
NTF2, NUP1, NUP100, NUP116, NUP120, NUP133, NUP145, NUP157, NUP159, NUP170, NUP188, NUP2, NUP42, NUP49, NUP53, NUP57, NUP60, NUP82, NUP84, NUP85, PBS2, POM152, POM34, PSE1, RNA1,
RTG2, RTP1, SRP1, SSA1, SXM1, SYO1, WTM1, YRB1

Gene list: protein import into nucleus (GO:0006606)
